Organism: Mus musculus
Source: MSigDB 2026.2.Mm, Mammalian Phenotype Ontology

Members (46):
T, Actn4, Tgfbr2, Casp8, Jup, Hacd2, Tcf21, Gab1, Hopx, Tmsb4x, Hand1, Tdg, Cyp11a1, Prmt7, Traf7, F2, Rtel1, Cbfb, F2r, Fbn1, Hspg2, Wasf2, Heg1, Lats2, Ankrd17,
Commd9, Runx1, Mus81, Ssr2, Cxadr, Dsg2, Lpar4, Pkd1, Myh10, Braf, Naca, Wt1, Itgb8, Adamts3, Ccm2, Xiap, Rheb, Tgfbr1, Pkp2, Cpt2, Flt4

Set: MP_HEMOPERICARDIUM
bleeding into the pericardial space
Exact source: MP:0005244
